microRNA: cfa-miR-8799d
Species: Canis lupus familiaris
Database: miRDB v6.0
Method: targets predicted by MirTarget, scored from 50 to 100; a score above 80 is most likely real

Predicted targets, score 80 to 90 (29):
- FXYD6 (FXYD domain containing ion transport regulator 6)
- ADIPOR2 (adiponectin receptor 2)
- PAX5 (paired box 5)
- MED11 (mediator complex subunit 11)
- MASP2 (MBL associated serine protease 2)
- NAA11 (N-alpha-acetyltransferase 11, NatA catalytic subunit)
- PPP4R4 (protein phosphatase 4 regulatory subunit 4)
- KCNJ8 (potassium inwardly rectifying channel subfamily J member 8)
- ATP2B2 (ATPase plasma membrane Ca2+ transporting 2)
- SLC26A7 (solute carrier family 26 member 7)
- NDRG4 (NDRG family member 4)
- DDHD2 (DDHD domain containing 2)
- NEK9 (NIMA related kinase 9)
- ANTXR2 (ANTXR cell adhesion molecule 2)
- TAB2 (TGF-beta activated kinase 1 (MAP3K7) binding protein 2)
- CSF1R (colony stimulating factor 1 receptor)
- TTC9 (tetratricopeptide repeat domain 9)
- KRT124 (keratin 124)
- SLC24A2 (solute carrier family 24 member 2)
- SKI (SKI proto-oncogene)
- CAPG (capping actin protein, gelsolin like)
- JAG1 (jagged canonical Notch ligand 1)
- SMIM14 (small integral membrane protein 14)
- TMEM169 (transmembrane protein 169)
- ABCC2 (ATP binding cassette subfamily C member 2)
- AKAP5 (A-kinase anchoring protein 5)
- INTS14 (integrator complex subunit 14)
- LOC106559329 (formin-like protein 7)
- POFUT4 (protein O-fucosyltransferase 4)

Predicted targets, score 90 to 100 (3):
PIK3CA PCMTD1 CNTNAP2

Transcript models since retired from RefSeq, score 80 or more (57):
- XM_014116677
- XM_005617066
- XM_014115135
- XM_014106444
- XM_005638526
- XM_005619538
- XM_003435066
- XM_848421
- XM_005630310
- XM_003432745
- XM_005615503
- XM_005632318
- XM_005637371
- XM_014109177
- XM_005629218
- XM_014110301
- XM_849522
- XM_014116015
- XM_005623479
- XM_014113785
- XM_014109175
- XM_005629215
- XM_005632163
- XM_005640221
- XM_005628645
- XM_014116140
- XM_014110275
- XM_537472
- XM_540138
- XM_005633758
- XM_541145
- XM_863433
- XM_005631964
- XM_005629217
- XM_014119544
- XM_014116678
- XM_014112730
- XM_005629216
- XM_534091
- XM_005632319
- XM_862432
- XM_003431985
- XM_014116680
- XM_005632159
- XM_005632162
- XM_005630924
- XM_848200
- XM_014110328
- XM_005642288
- XM_014109973
- XM_014110316
- XM_543766
- XM_014116679
- XM_005640222
- XM_005637060
- XM_005618616
- XM_535146
